# GINS complex

Organism: Mus musculus
Source: Gene Ontology annotations
Aspect: cellular component
Evidence codes: IBA biological aspect of ancestor; IDA direct assay; IEA electronic annotation; ISO sequence orthology

A heterotetrameric protein complex that associates with replication origins, where it is required for the initiation of DNA replication, and with replication forks.

Genes annotated directly (5):
- Slc5a8 (solute carrier family 5 (iodide transporter), member 8): part of, IDA PMID:20211600
- Gins4 (GINS complex subunit 4): part of, IBA; IEA; ISO
- Gins1 (GINS complex subunit 1): part of, IEA; IBA; ISO
- Gins3 (GINS complex subunit 3): part of, IBA; IEA; ISO
- Gins2 (GINS complex subunit 2): part of, IBA; IEA; ISO

Identifier: GO:0000811
Synonyms: Go, Ichi, Ni and San complex
Parent terms: is a DNA replication preinitiation complex; part of nuclear chromosome
